Organism: Homo sapiens
Source: MSigDB 2026.2.Hs, Human Phenotype Ontology

Members (363):
ABCA3, ABCB11, ABCB4, ABCC2, ABCC6, ABCD3, ACADVL, ACTC1, ACVRL1, ADAMTS13, ADAMTS19, ADAR, AGXT, AKR1D1, ALDOA, ALDOB, ALG6, ALG8, AMACR, ANK1, ANKRD11, APC2, ARL13B, ARMC5, ATP11A,
ATP11C, ATP6AP1, ATP6AP2, ATP7A, ATP7B, ATP8B1, ATRX, BAAT, BRAF, BRCA1, BRCA2, CA5A, CALR, CAPNS1, CASK, CASR, CDAN1, CDH23, CDIN1, CDKN2A, CILK1, CIROZ, CITED2, CLDN1, COG7,
COL1A1, COL5A1, COL5A2, COQ4, COX4I2, CPA1, CPOX, CTCF, CTRC, CYB5A, CYB5R3, CYP27A1, CYP7B1, DCDC2, DEF6, DGUOK, DHFR, DNM1L, DPAGT1, DPP9, DSP, DUOX2, DUOXA2, DZIP1L, EIF2AK3,
EIF2AK4, ELP1, ENG, ENPP1, EPB41, EPB42, EPOR, ETFA, ETFB, ETFDH, ETHE1, F5, FAM13A, FBXO22, FCGR3B, FLI1, FLNA, FOCAD, FOXE1, FUCA1, FXN, G6PD, GABRA1, GABRG2, GALE,
GALK1, GALM, GALT, GATA4, GATA6, GCLC, GCSH, GH1, GLI2, GLRX5, GNAS, GPI, GPR35, GRIK2, GSN, GTPBP3, GYPC, HBA1, HBB, HBG2, HESX1, HK1, HLA-DRB1, HMGCL, HNF1B,
HSD17B10, HSD3B7, HTRA2, HYOU1, IARS1, IER3IP1, IFIH1, IFT56, IL12A, IL12RB1, IL18BP, IL2RG, IRF5, ITPR3, IYD, JAG1, JAK2, JKAMP, KCNN4, KCNQ2, KCNQ3, KDM1A, KDM6B, KIF12, KIF23,
KLF1, KLHL7, KMT2D, KMT2E, KRAS, KRT18, KYNU, LBR, LHX3, LHX4, LIPA, LMNA, LPL, LRP5, LRRC7, LSM11, LSM7, LYN, LYST, MCCC1, MED12, MMACHC, MMEL1, MMP21, MPV17,
MST1, MT-CYB, MTR, MUC5B, MVK, MYH6, MYH7, MYO5B, NAA10, NBAS, NDUFS4, NEK8, NKX2-1, NKX2-5, NOTCH3, NPC1, NPC2, NPHP3, NR1H4, NR3C1, NSD1, NUP214, OCLN, OPLAH, OTX2,
PALB2, PALLD, PARN, PARS2, PAX3, PAX8, PCDH19, PCK1, PEPD, PEX1, PEX10, PEX11B, PEX12, PEX13, PEX14, PEX16, PEX19, PEX2, PEX26, PEX3, PEX5, PEX6, PFKM, PIEZO1, PIGA,
PKD2, PKHD1, PKLR, PLD1, PLXND1, POLG, POLG2, POU1F1, POU2AF1, PPP2R5C, PRF1, PRKAG2, PRKAR1A, PRKCSH, PROC, PROP1, PROS1, PRPS1, PRRT2, PRSS1, PRSS2, PSAT1, PSKH1, PTCRA, PTPN3,
PUS3, RAB27A, RABL3, RBM10, RCC1, RFC4, RHAG, RHCE, RHD, RINT1, RNASEH2A, RNASEH2B, RNASEH2C, RNU4ATAC, RNU5B-1, RNU6ATAC, RNU7-1, ROS1, RPS6KA3, RTEL1, SAMHD1, SCN1A, SCN1B, SCN2A, SCN4A,
SCN8A, SCN9A, SCO2, SEC23B, SEC63, SEMA4D, SEPTIN9, SERPINA1, SFTPA1, SFTPA2, SFTPB, SFTPC, SH2B3, SKIC3, SLC10A1, SLC16A2, SLC18A3, SLC25A13, SLC25A20, SLC25A3, SLC26A4, SLC2A1, SLC30A10, SLC34A2, SLC37A4,
SLC44A1, SLC4A1, SLC51B, SLC5A5, SLCO1B1, SLCO1B3, SMAD4, SMPD1, SOX17, SOX9, SP110, SPIB, SPINK1, SPINK5, SPOP, SPOUT1, SPTA1, SPTB, SPTBN1, STN1, STX11, STXBP2, TBX19, TBX20, TCF4,
TCP1, TERC, TERT, TFAM, TG, TLL1, TMEM260, TMEM63B, TNFSF15, TNPO3, TP53, TPI1, TPO, TREX1, TRHR, TRMU, TRPV6, TSHB, TSHR, TULP3, TXNDC15, UGGT1, UGT1A1, UNC13D, UNC45A,
UROS, USP48, USP53, USP8, VHL, VIPAS39, VMA22, VPS33B, WDR83OS, YARS1, ZFYVE19, ZIC3, ZMPSTE24

Set: HP_DERMATOLOGICAL_MANIFESTATIONS_OF_SYSTEMIC_DISORDERS
Dermatological manifestations of systemic disorders
Exact source: HP:0001005
